Organism: Drosophila melanogaster
Source: FlyBase phenotype annotations (phenotypic class, or the anatomical structure affected)

Genes whose perturbation gives this phenotype (1):
- yl (yolkless): yl<15> PMID:15955846

Phenotype: clathrin-coated endocytic vesicle
